Gene list: Keratin-associated protein
Species: Homo sapiens
Database: Harmonizome dataset InterPro Predicted Protein Domain Annotations
Link: https://www.ebi.ac.uk/interpro/entry/IPR002494
Set type: protein domain
Association: protein-protein domain associations by sequence similarity to domain signatures
Measurement: association by computational motif search

Genes (53):
KRTAP4-6 KRTAP4-5 KRTAP9-7 KRTAP2-3 KRTAP5-8 KRTAP12-3 KRTAP9-2 KRTAP4-4 KRTAP4-12 KRTAP1-3 KRTAP9-6 KRTAP10-10 KRTAP10-8 KRTAP5-11 KRTAP4-8 KRTAP5-5 KRTAP1-5 KRTAP16-1 KRTAP29-1 KRTAP10-2 KRTAP5-3 KRTAP12-4 KRTAP9-8 KRTAP5-10 KRTAP10-7
KRTAP4-9 KRTAP1-1 KRTAP9-1 KRTAP4-11 KRTAP4-2 KRTAP12-2 KRTAP5-2 KRTAP9-3 KRTAP2-2 KRTAP1-4 KRTAP5-1 KRTAP5-7 KRTAP10-6 KRTAP5-4 KRTAP12-1 KRTAP9-9 KRTAP2-1 KRTAP5-9 KRTAP10-3 KRTAP5-6 KRTAP4-1 KRTAP10-1 LOC100996750 KRTAP4-3 KRTAP10-9
KRTAP10-12 KRTAP9-4 KRTAP10-11
